Organism: Drosophila melanogaster
Source: Alliance of Genome Resources curated wild-type expression

Genes expressed here (1):
- ChAT (Choline acetyltransferase): (adult stage, in situ reporter) PMID:21120933

Structure: transmedullary neuron Tm22
Transmedullary neuron that terminates in lobula layer 6 fine arborizations, and in lobula layers 4 and 5 with bleb-type arborizations. It displays fine arborizations in medulla layers M4, M6 and M8, and has bleb-type arborizations in layers M6 and M8. It is a cholinergic neuron (Varija Raghu et al., 2011).
Identifier: FBbt:00003810
Synonyms: Tm22
Parent terms: is a transmedullary neuron; is a adult cholinergic neuron
